Organism: Schizosaccharomyces pombe
Source: PomBase single-locus phenotype annotations

Genes whose perturbation gives this phenotype (4):
- cdc3 (profilin): cdc3-313 (unknown, Not assayed or wild type, microscopy) PMID:12214236
- myo1 (myosin I myo1): myo1::his3+ (disruption, Not assayed or wild type, microscopy) PMID:11076964
- rho1 (Rho family GTPase Rho1): rho1+ (wild_type, Knockdown, microscopy) PMID:9372443
- tea4 (tip elongation aberrant protein Tea4): tea4+ (wild_type, Overexpression, microscopy) PMID:15809031

Phenotype: actin cortical patches absent from cell
A cell phenotype observed in the vegetative growth phase of the life cycle in which the cell does not contain detectable actin cortical patches.
Identifier: FYPO:0006030
Synonyms: absent actin cortical patches; actin cortical patches absent from cell during vegetative growth; actin patches absent from cell
Parent terms: is a actin cortical patches present in decreased numbers
